Relations of Homo sapiens ORAI3 in MSigDB transcription factor motif sets, through Pathway Commons

ORAI3 has its expression controlled by CEBPA; CREB1; DBP; E4F1; HNF4A; KAT2B; MAZ; MIF; MYB; NKX2-1; PAX4; RFX1; SOX9; SP1; SRF; STAT5A; STAT6; TCF12; TFAP4; ZEB1.